GO term: cardiac septum development
Species: Macaca mulatta
Database: Gene Ontology annotations
Description: The progression of a cardiac septum over time, from its initial formation to the mature structure.
Identifier: GO:0003279
Synonyms: heart septum development
Parent terms: is a animal gross anatomical part developmental process; part of cardiac chamber development
Child terms with annotated genes: ventricular septum development (33); atrial septum development (16); cardiac septum cell differentiation (3); cardiac septum morphogenesis (42)
Aspect: biological process
Evidence codes: IEA electronic annotation

Genes annotated directly (2):
- TBX20 (T-box transcription factor 20): involved in, IEA
- GATA4 (GATA binding protein 4): involved in, IEA

Further genes annotated to more specific terms (49):
- ACVR1 (activin A receptor type 1)
- ADAMTS19 (ADAM metallopeptidase with thrombospondin type 1 motif 19)
- ANK2 (ankyrin 2)
- APLNR (apelin receptor)
- BMP4 (bone morphogenetic protein 4)
- BMP7 (bone morphogenetic protein 7)
- BMPR1A (bone morphogenetic protein receptor type 1A)
- BMPR2 (bone morphogenetic protein receptor type 2)
- CITED2 (Cbp/p300 interacting transactivator with Glu/Asp rich carboxy-terminal domain 2)
- ENG (endoglin)
- FGF8 (fibroblast growth factor 8)
- GATA3 (GATA binding protein 3)
- GATA6 (GATA binding protein 6)
- GJA5 (gap junction protein alpha 5)
- HAND1 (heart and neural crest derivatives expressed 1)
- HES1 (hes family bHLH transcription factor 1)
- HEY2 (hes related family bHLH transcription factor with YRPW motif 2)
- HEYL (hes related family bHLH transcription factor with YRPW motif like)
- ID2 (inhibitor of DNA binding 2)
- ISL1 (ISL LIM homeobox 1)
- JAG1 (jagged canonical Notch ligand 1)
- LRP2 (LDL receptor related protein 2)
- MAML1 (mastermind like transcriptional coactivator 1)
- NKX2-5 (NK2 homeobox 5)
- NOG (noggin)
- NOTCH1 (notch receptor 1)
- NOTCH2 (notch receptor 2)
- NPHP3 (nephrocystin 3)
- NRP2 (neuropilin 2)
- PARVA (parvin alpha)
- PROX1 (prospero homeobox 1)
- RBPJ (recombination signal binding protein for immunoglobulin kappa J region)
- SEMA3C (semaphorin 3C)
- SLIT2 (slit guidance ligand 2)
- SLIT3 (slit guidance ligand 3)
- SMAD6 (SMAD family member 6)
- SMAD7 (SMAD family member 7)
- SOX11 (SRY-box transcription factor 11)
- SOX4 (SRY-box transcription factor 4)
- STRA6 (signaling receptor and transporter of retinol STRA6)
- TBX2 (T-box transcription factor 2)
- TBX5 (T-box transcription factor 5)
- TGFB2 (transforming growth factor beta 2)
- TGFBR1 (transforming growth factor beta receptor 1)
- TGFBR2 (transforming growth factor beta receptor 2)
- WNT11 (Wnt family member 11)
- WNT5A (Wnt family member 5A)
- ZFPM1 (zinc finger protein, FOG family member 1)
- ZFPM2 (zinc finger protein, FOG family member 2)
